MRPS11 (Homo sapiens): relations recorded in curated interaction databases

MRPS11 interacts with AARS2 (BioGRID) [PMID 34079125]; ABT1 (BioGRID) [PMID 33961781]; ACAD9 (BioGRID) [PMID 32877691]; AFDN (IntAct/BioGRID) [PMID 28514442]; APOBEC3D (BioGRID) [PMID 33961781]; ATAD3A (IntAct) [PMID 22453275]; AUH (BioGRID) [PMID 32877691]; AURKAIP1 (IntAct/BioGRID) [PMID 28514442, 29568061, 32737313, 33961781]; C1QBP (BioGRID) [PMID 32877691]; C1orf35 (BioGRID) [PMID 24981860]; CCNT1 (IntAct/BioGRID) [PMID 24981860]; CDC14B (BioGRID) [PMID 27432908]; CEP57 (BioGRID) [PMID 23443559]; CEP76 (BioGRID) [PMID 23443559]; CFTR (IntAct) [PMID 36012204]; CHCHD1 (IntAct) [PMID 32737313]; CIAO1 (IntAct/BioGRID) [PMID 24981860]; CLEC4E (BioGRID) [PMID 34709727]; CLPP (BioGRID) [PMID 31056398, 32628020]; COPS5 (IntAct/BioGRID) [PMID 21145461]; COX8A (BioGRID) [PMID 34079125]; CPSF2 (BioGRID) [PMID 24981860]; CRYBB1 (BioGRID) [PMID 33961781]; CS (BioGRID) [PMID 34079125]; CUL3 (IntAct/BioGRID) [PMID 21145461].
MRPS11 interacts with CUL4A (IntAct/BioGRID) [PMID 26186194, 28514442]; CUL4B (IntAct/BioGRID) [PMID 28514442]; CYB5R3 (IntAct/BioGRID) [PMID 28514442]; DAP3 (IntAct/BioGRID) [PMID 26496610, 28514442, 32737313, 33961781]; DBT (IntAct/BioGRID) [PMID 28514442, 33961781]; DCAF5 (IntAct/BioGRID) [PMID 26186194, 28514442, 33961781]; DDA1 (IntAct/BioGRID) [PMID 26186194, 28514442, 33961781]; DDX55 (IntAct/BioGRID) [PMID 28514442]; DLST (IntAct/BioGRID) [PMID 29128334]; DRAP1 (IntAct/BioGRID) [PMID 28514442]; DUSP11 (BioGRID) [PMID 27432908]; E4F1 (IntAct/BioGRID) [PMID 28514442, 33961781]; EBAG9 (BioGRID) [PMID 34079125]; EDC4 (IntAct/BioGRID) [PMID 28514442]; ERAL1 (BioGRID) [PMID 33961781]; ESR2 (BioGRID) [PMID 29509190]; ETF1 (IntAct/BioGRID) [PMID 28514442]; EXD2 (BioGRID) [PMID 32877691]; FASTKD2 (BioGRID) [PMID 32877691]; FASTKD3 (BioGRID) [PMID 32877691]; FASTKD5 (BioGRID) [PMID 32877691]; FHIP1B (IntAct) [PMID 34882091]; FNTB (IntAct/BioGRID) [PMID 28514442]; GADD45GIP1 (IntAct) [PMID 32737313]; GATD3 (BioGRID) [PMID 32877691].
MRPS11 interacts with GFM1 (IntAct/BioGRID) [PMID 32737313, 32877691]; GLI4 (BioGRID) [PMID 33961781]; GRSF1 (BioGRID) [PMID 32877691]; H1-7 (BioGRID) [PMID 33961781]; H2AC11 (BioGRID) [PMID 33961781]; H2AC13 (BioGRID) [PMID 33961781]; H2AC15 (BioGRID) [PMID 33961781]; H2AC16 (BioGRID) [PMID 33961781]; H2AC17 (BioGRID) [PMID 33961781]; HEXIM1 (BioGRID) [PMID 29845934]; HINT2 (BioGRID) [PMID 32877691]; HNF4A (BIND) [PMID 14988562]; HNRNPR (IntAct/BioGRID) [PMID 28514442]; HNRNPU (BioGRID) [PMID 33961781]; HSCB (BioGRID) [PMID 33957083]; HSPA8 (BioGRID) [PMID 32687490]; HSPD1 (IntAct/BioGRID) [PMID 29568061]; HTRA2 (IntAct/BioGRID) [PMID 31617661]; IGF2BP3 (BioGRID) [PMID 33961781]; IMMP2L (IntAct/BioGRID) [PMID 31617661]; INS (BioGRID) [PMID 32457219]; JUN (IntAct) [PMID 25609649]; KLF12 (IntAct/BioGRID) [PMID 35140242]; KLF4 (IntAct/BioGRID) [PMID 35140242]; KRT31 (BioGRID) [PMID 34133714].
MRPS11 interacts with LARP7 (BioGRID) [PMID 29845934]; LETM1 (IntAct/BioGRID) [PMID 28514442]; LIN28A (IntAct) [PMID 34816099]; LIN28B (BioGRID) [PMID 33961781]; LRPAP1 (BioGRID) [PMID 24981860]; LRPPRC (BioGRID) [PMID 32877691]; MAFB (BioGRID) [PMID 31822558]; MAP1LC3A (IntAct) [PMID 20562859]; MAP4K3 (BioGRID) [PMID 32640226]; MAST1 (IntAct/BioGRID) [PMID 32707033]; MCAT (IntAct/BioGRID) [PMID 28514442, 33961781]; MDH2 (BioGRID) [PMID 32877691]; MEPCE (BioGRID) [PMID 29845934]; METTL15 (BioGRID) [PMID 32877691]; METTL17 (BioGRID) [PMID 32877691, 33961781]; MGST3 (IntAct) [PMID 29568061]; MRM1 (BioGRID) [PMID 29568061]; MRPL10 (IntAct) [PMID 32737313]; MRPL11 (IntAct/BioGRID) [PMID 32737313, 32877691]; MRPL12 (IntAct) [PMID 32737313]; MRPL13 (IntAct) [PMID 32737313]; MRPL14 (IntAct) [PMID 32737313]; MRPL15 (IntAct) [PMID 32737313]; MRPL16 (IntAct) [PMID 32737313]; MRPL17 (IntAct) [PMID 32737313].
MRPS11 interacts with MRPL19 (IntAct) [PMID 32737313]; MRPL2 (IntAct/BioGRID) [PMID 32737313, 33961781]; MRPL20 (IntAct) [PMID 32737313]; MRPL21 (IntAct) [PMID 32737313]; MRPL23 (IntAct) [PMID 32737313]; MRPL24 (IntAct) [PMID 32737313]; MRPL27 (IntAct) [PMID 32737313]; MRPL28 (IntAct) [PMID 32737313]; MRPL3 (IntAct) [PMID 32737313]; MRPL30 (IntAct) [PMID 32737313]; MRPL32 (IntAct) [PMID 32737313]; MRPL33 (IntAct) [PMID 32737313]; MRPL34 (IntAct) [PMID 32737313]; MRPL35 (IntAct) [PMID 32737313]; MRPL36 (IntAct) [PMID 32737313]; MRPL37 (IntAct) [PMID 32737313]; MRPL38 (IntAct) [PMID 32737313]; MRPL39 (IntAct) [PMID 32737313]; MRPL4 (IntAct) [PMID 32737313]; MRPL40 (IntAct) [PMID 32737313]; MRPL41 (IntAct) [PMID 32737313]; MRPL42 (IntAct) [PMID 32737313]; MRPL43 (IntAct) [PMID 32737313]; MRPL44 (IntAct) [PMID 32737313]; MRPL45 (IntAct) [PMID 32737313].
MRPS11 interacts with MRPL46 (IntAct) [PMID 32737313]; MRPL47 (IntAct) [PMID 32737313]; MRPL48 (IntAct) [PMID 32737313]; MRPL49 (IntAct) [PMID 32737313]; MRPL50 (IntAct) [PMID 32737313]; MRPL51 (IntAct) [PMID 32737313]; MRPL53 (IntAct) [PMID 32737313]; MRPL54 (IntAct) [PMID 32737313]; MRPL55 (IntAct) [PMID 32737313]; MRPL57 (IntAct) [PMID 32737313]; MRPL58 (IntAct/BioGRID) [PMID 20186120, 32737313, 32877691]; MRPL9 (IntAct) [PMID 32737313]; MRPS10 (IntAct/BioGRID) [PMID 28514442, 32737313, 33961781]; MRPS12 (IntAct) [PMID 32737313]; MRPS14 (IntAct/BioGRID) [PMID 22939629, 28514442, 32737313, 33961781]; MRPS15 (IntAct/BioGRID) [PMID 28514442, 32737313, 33961781]; MRPS16 (IntAct/BioGRID) [PMID 32737313, 33961781]; MRPS17 (IntAct/BioGRID) [PMID 32737313, 33961781]; MRPS18A (IntAct) [PMID 32737313]; MRPS18B (IntAct/BioGRID) [PMID 28514442, 32737313, 33961781]; MRPS18C (IntAct/BioGRID) [PMID 26186194, 28514442, 32737313, 33961781]; MRPS2 (IntAct/BioGRID) [PMID 26186194, 28514442, 32737313, 33961781]; MRPS21 (IntAct/BioGRID) [PMID 28514442, 32737313, 33961781]; MRPS22 (IntAct/BioGRID) [PMID 26186194, 32737313, 33961781]; MRPS23 (IntAct/BioGRID) [PMID 28514442, 32737313, 33961781].
MRPS11 interacts with MRPS24 (IntAct/BioGRID) [PMID 28514442, 32737313, 33961781]; MRPS25 (IntAct/BioGRID) [PMID 28514442, 32737313, 33961781]; MRPS26 (IntAct/BioGRID) [PMID 28514442, 32737313, 32877691, 33961781]; MRPS27 (IntAct/BioGRID) [PMID 28514442, 32737313, 33961781]; MRPS28 (IntAct/BioGRID) [PMID 28514442, 32737313, 33961781]; MRPS30 (IntAct) [PMID 32737313]; MRPS31 (IntAct/BioGRID) [PMID 26186194, 28514442, 32737313, 33961781]; MRPS33 (IntAct/BioGRID) [PMID 28514442, 32737313, 33961781]; MRPS34 (IntAct/BioGRID) [PMID 28514442, 32737313, 33961781]; MRPS35 (IntAct/BioGRID) [PMID 28514442, 32737313, 33961781]; MRPS5 (IntAct/BioGRID) [PMID 26186194, 28514442, 32737313, 33961781]; MRPS6 (IntAct/BioGRID) [PMID 32737313, 33961781]; MRPS7 (IntAct/BioGRID) [PMID 28514442, 32737313, 33961781]; MRPS9 (IntAct/BioGRID) [PMID 26186194, 28514442, 32737313, 33961781]; MRRF (BioGRID) [PMID 32877691]; MTERF3 (BioGRID) [PMID 32877691]; MTFMT (BioGRID) [PMID 32877691]; MTG2 (BioGRID) [PMID 32877691]; MTIF2 (BioGRID) [PMID 26186194, 33961781]; MTIF3 (BioGRID) [PMID 32877691]; MTRES1 (BioGRID) [PMID 32877691]; MTRF1 (BioGRID) [PMID 32877691]; MTRF1L (BioGRID) [PMID 32877691]; MTRFR (BioGRID) [PMID 32877691]; MYC (BioGRID) [PMID 35013218, 36424410].
MRPS11 interacts with MYCN (BioGRID) [PMID 35013218]; MYO3B (IntAct/BioGRID) [PMID 32707033]; NAA10 (IntAct/BioGRID) [PMID 32296183]; NAA15 (IntAct/BioGRID) [PMID 28514442]; NAA16 (IntAct/BioGRID) [PMID 28514442]; NAAA (BioGRID) [PMID 33961781]; NBR1 (BioGRID) [PMID 33545068]; NEIL1 (BioGRID) [PMID 33961781]; NOA1 (IntAct/BioGRID) [PMID 28514442, 33961781]; NOL12 (BioGRID) [PMID 26186194]; NR2C2 (BioGRID) [PMID 30463901]; NRP1 (BioGRID) [PMID 34709727]; NSRP1 (BioGRID) [PMID 24981860]; PARL (IntAct/BioGRID) [PMID 31617661]; PCMTD1 (IntAct/BioGRID) [PMID 26186194, 28514442, 33961781]; PCMTD2 (BioGRID) [PMID 26186194]; PDHA1 (BioGRID) [PMID 34079125]; PDK1 (IntAct/BioGRID) [PMID 29568061]; PRPF6 (BioGRID) [PMID 34133714]; PRR3 (BioGRID) [PMID 33961781]; PSKH1 (IntAct/BioGRID) [PMID 32707033]; PSMF1 (IntAct/BioGRID) [PMID 28514442]; PTCD3 (IntAct/BioGRID) [PMID 26186194, 28514442, 32737313, 33961781]; PUS1 (IntAct/BioGRID) [PMID 28514442]; RBM12 (IntAct/BioGRID) [PMID 28514442].
MRPS11 interacts with RBM39 (BioGRID) [PMID 35271311]; RBM47 (BioGRID) [PMID 33961781]; RBMS2 (BioGRID) [PMID 33961781]; RC3H2 (BioGRID) [PMID 30209976]; RCBTB2 (IntAct/BioGRID) [PMID 28514442]; RECQL4 (BioGRID) [PMID 29229926]; RPL10 (BioGRID) [PMID 33961781]; RPL17 (BioGRID) [PMID 33961781]; RPL19 (BioGRID) [PMID 33961781]; RPL23 (BioGRID) [PMID 22939629, 26344197]; RPL26 (BioGRID) [PMID 33961781]; RPL35 (BioGRID) [PMID 33961781]; RPL36AL (BioGRID) [PMID 33961781]; RPL4 (BioGRID) [PMID 33961781]; RPL6 (BioGRID) [PMID 26186194]; RPL9 (BioGRID) [PMID 22939629]; RPL9P7 (BioGRID) [PMID 22939629]; RPL9P8 (BioGRID) [PMID 22939629]; RPLP0 (BioGRID) [PMID 33961781]; RPRD1A (IntAct/BioGRID) [PMID 28514442]; RPS2 (BioGRID) [PMID 26344197]; RPS23 (BioGRID) [PMID 22939629]; RPS26 (BioGRID) [PMID 22939629]; RPS8 (IntAct/BioGRID) [PMID 26186194, 28514442, 33961781]; SAMM50 (BioGRID) [PMID 22939629].
MRPS11 interacts with SLC16A11 (IntAct) [PMID 28666119]; SLIRP (BioGRID) [PMID 32877691]; SLX4 (IntAct) [PMID 19596235]; SNRNP70 (BioGRID) [PMID 29802200]; SQSTM1 (BioGRID) [PMID 33545068]; SRP14 (BioGRID) [PMID 33961781]; SRP54 (IntAct/BioGRID) [PMID 28514442]; SRPK1 (IntAct/BioGRID) [PMID 23602568]; SRPK2 (IntAct) [PMID 23602568]; SRSF1 (BioGRID) [PMID 33961781]; SRSF3 (BioGRID) [PMID 33961781]; SRSF5 (BioGRID) [PMID 33961781]; SRSF7 (BioGRID) [PMID 33961781]; SSBP1 (BioGRID) [PMID 32877691]; STRBP (IntAct/BioGRID) [PMID 28514442]; SUPV3L1 (IntAct/BioGRID) [PMID 28514442]; SURF6 (BioGRID) [PMID 33961781]; TACO1 (BioGRID) [PMID 24981860, 32877691]; TBRG4 (BioGRID) [PMID 32877691]; TCEA1 (IntAct/BioGRID) [PMID 28514442]; TCF7L2 (IntAct/BioGRID) [PMID 30833792]; TFAM (IntAct/BioGRID) [PMID 22453275, 32877691]; TNIK (IntAct/BioGRID) [PMID 28514442]; TPD52 (IntAct/BioGRID) [PMID 28514442]; TRA2A (IntAct/BioGRID) [PMID 26186194, 28514442, 33961781].
MRPS11 interacts with TRIM25 (BioGRID) [PMID 29117863]; TRIM67 (BioGRID) [PMID 36215168]; TRMT10B (IntAct/BioGRID) [PMID 26186194, 28514442, 33961781]; TRMT61B (IntAct/BioGRID) [PMID 29568061]; TRUB2 (BioGRID) [PMID 32877691]; TSFM (BioGRID) [PMID 32877691]; TUFM (BioGRID) [PMID 32877691]; UBE2O (BioGRID) [PMID 36273042]; UBR2 (BioGRID) [PMID 33961781]; WDTC1 (IntAct/BioGRID) [PMID 26186194, 28514442, 33961781]; YBX1 (BioGRID) [PMID 33961781]; YBX2 (BioGRID) [PMID 33961781]; ZBTB2 (BioGRID) [PMID 33301849]; ZBTB48 (IntAct/BioGRID) [PMID 28514442, 33961781]; ZC3H3 (BioGRID) [PMID 26186194, 33961781]; ZC3H4 (IntAct/BioGRID) [PMID 28514442]; ZFC3H1 (IntAct/BioGRID) [PMID 28514442, 33961781]; ZKSCAN8 (BioGRID) [PMID 33961781]; ZNF169 (IntAct/BioGRID) [PMID 28514442, 33961781]; ZNF324B (IntAct/BioGRID) [PMID 28514442]; ZNF331 (IntAct/BioGRID) [PMID 28514442, 33961781]; ZNF460 (BioGRID) [PMID 33961781]; ZNF707 (BioGRID) [PMID 26186194]; ZRANB1 (BioGRID) [PMID 35944360].
MRPS11 is in a complex with AURKAIP1 (IntAct) [PMID 14681455, 25838379, 26789594, 27023846]; CHCHD1 (IntAct) [PMID 14681455, 25838379, 26789594, 27023846]; DAP3 (IntAct/CORUM) [PMID 14681386, 14681455, 25838379, 26789594, 27023846]; KGD4 (CORUM) [PMID 14681386]; LACTB (CORUM) [PMID 14681386]; MRPL1 (CORUM) [PMID 14681386]; MRPL10 (CORUM) [PMID 14681386]; MRPL11 (CORUM) [PMID 14681386]; MRPL12 (CORUM) [PMID 14681386]; MRPL13 (CORUM) [PMID 14681386]; MRPL14 (CORUM) [PMID 14681386]; MRPL15 (CORUM) [PMID 14681386]; MRPL16 (CORUM) [PMID 14681386]; MRPL17 (CORUM) [PMID 14681386]; MRPL18 (CORUM) [PMID 14681386]; MRPL19 (CORUM) [PMID 14681386]; MRPL2 (CORUM) [PMID 14681386]; MRPL20 (CORUM) [PMID 14681386]; MRPL21 (CORUM) [PMID 14681386]; MRPL22 (CORUM) [PMID 14681386]; MRPL23 (CORUM) [PMID 14681386]; MRPL24 (CORUM) [PMID 14681386]; MRPL27 (CORUM) [PMID 14681386]; MRPL28 (CORUM) [PMID 14681386]; MRPL3 (CORUM) [PMID 14681386].
MRPS11 is in a complex with MRPL30 (CORUM) [PMID 14681386]; MRPL32 (CORUM) [PMID 14681386]; MRPL33 (CORUM) [PMID 14681386]; MRPL34 (CORUM) [PMID 14681386]; MRPL35 (CORUM) [PMID 14681386]; MRPL36 (CORUM) [PMID 14681386]; MRPL37 (CORUM) [PMID 14681386]; MRPL38 (CORUM) [PMID 14681386]; MRPL39 (CORUM) [PMID 14681386]; MRPL4 (CORUM) [PMID 14681386]; MRPL40 (CORUM) [PMID 14681386]; MRPL41 (CORUM) [PMID 14681386]; MRPL42 (CORUM) [PMID 14681386]; MRPL43 (CORUM) [PMID 14681386]; MRPL44 (CORUM) [PMID 14681386]; MRPL45 (CORUM) [PMID 14681386]; MRPL46 (CORUM) [PMID 14681386]; MRPL47 (CORUM) [PMID 14681386]; MRPL48 (CORUM) [PMID 14681386]; MRPL49 (CORUM) [PMID 14681386]; MRPL50 (CORUM) [PMID 14681386]; MRPL51 (CORUM) [PMID 14681386]; MRPL52 (CORUM) [PMID 14681386]; MRPL53 (CORUM) [PMID 14681386]; MRPL54 (CORUM) [PMID 14681386].
MRPS11 is in a complex with MRPL55 (CORUM) [PMID 14681386]; MRPL9 (CORUM) [PMID 14681386]; MRPS10 (IntAct/CORUM) [PMID 14681386, 14681455, 25838379, 26789594, 27023846]; MRPS12 (IntAct/CORUM) [PMID 14681386, 14681455, 25838379, 26789594, 27023846]; MRPS14 (IntAct/CORUM) [PMID 14681386, 14681455, 25838379, 26789594, 27023846]; MRPS15 (IntAct/CORUM) [PMID 14681386, 14681455, 25838379, 26789594, 27023846]; MRPS16 (IntAct/CORUM) [PMID 14681386, 14681455, 25838379, 26789594, 27023846]; MRPS17 (IntAct/CORUM) [PMID 14681386, 14681455, 25838379, 26789594, 27023846]; MRPS18A (CORUM) [PMID 14681386]; MRPS18B (IntAct/CORUM) [PMID 14681386, 14681455, 25838379, 26789594, 27023846]; MRPS18C (IntAct/CORUM) [PMID 14681386, 14681455, 25838379, 26789594, 27023846]; MRPS2 (IntAct/CORUM) [PMID 14681386, 14681455, 25838379, 26789594, 27023846]; MRPS21 (IntAct/CORUM) [PMID 14681386, 14681455, 25838379, 26789594, 27023846]; MRPS22 (IntAct/CORUM) [PMID 14681386, 14681455, 25838379, 26789594, 27023846]; MRPS23 (IntAct/CORUM) [PMID 14681386, 14681455, 25838379, 26789594, 27023846]; MRPS24 (IntAct/CORUM) [PMID 14681386, 14681455, 25838379, 26789594, 27023846]; MRPS25 (IntAct/CORUM) [PMID 14681386, 14681455, 25838379, 26789594, 27023846]; MRPS26 (IntAct/CORUM) [PMID 14681386, 14681455, 25838379, 26789594, 27023846]; MRPS27 (IntAct/CORUM) [PMID 14681386, 14681455, 25838379, 26789594, 27023846]; MRPS28 (IntAct/CORUM) [PMID 14681386, 14681455, 25838379, 26789594, 27023846]; MRPS30 (CORUM) [PMID 14681386]; MRPS31 (IntAct/CORUM) [PMID 14681386, 14681455, 25838379, 26789594, 27023846]; MRPS33 (IntAct/CORUM) [PMID 14681386, 14681455, 25838379, 26789594, 27023846]; MRPS34 (IntAct/CORUM) [PMID 14681386, 14681455, 25838379, 26789594, 27023846]; MRPS35 (IntAct/CORUM) [PMID 14681386, 14681455, 25838379, 26789594, 27023846].
MRPS11 is in a complex with MRPS5 (IntAct/CORUM) [PMID 14681386, 14681455, 25838379, 26789594, 27023846]; MRPS6 (IntAct/CORUM) [PMID 14681386, 14681455, 25838379, 26789594, 27023846]; MRPS7 (IntAct/CORUM) [PMID 14681386, 14681455, 25838379, 26789594, 27023846]; MRPS9 (IntAct/CORUM) [PMID 14681386, 14681455, 25838379, 26789594, 27023846]; PTCD3 (IntAct) [PMID 14681455, 25838379, 26789594, 27023846].